GO term: centrosome cycle
Species: Homo sapiens
Database: Gene Ontology annotations
Description: The cell cycle process in which centrosome duplication and separation takes place. The centrosome cycle can operate with a considerable degree of independence from other processes of the cell cycle.
Identifier: GO:0007098
Synonyms: centrosome organisation; centrosome organization
Parent terms: is a cell cycle process; is a microtubule organizing center organization
Child terms with annotated genes: centriole-centriole cohesion (13); regulation of centriole-centriole cohesion (3); centrosome duplication (43); centrosome separation (8)
Aspect: biological process
Evidence codes: IBA biological aspect of ancestor; IDA direct assay; IEA electronic annotation; IMP mutant phenotype; ISS sequence or structural similarity; NAS non-traceable author statement; TAS traceable author statement

Genes annotated directly (39):
- ARL2 (ARF like GTPase 2): involved in, IMP PMID:16525022
- AURKA (aurora kinase A): involved in, IEA
- BBS4 (Bardet-Biedl syndrome 4): involved in, IMP PMID:15107855
- CDK1 (cyclin dependent kinase 1): involved in, TAS PMID:19364923
- CDK5RAP2 (CDK5 regulatory subunit associated protein 2): involved in, IMP PMID:18042621
- CEP120 (centrosomal protein 120): involved in, ISS; IBA; IEA
- CEP44 (centrosomal protein 44): involved in, IMP PMID:31974111
- CEP68 (centrosomal protein 68): involved in, IMP PMID:18042621
- CETN3 (centrin 3): involved in, TAS PMID:9256449
- CHD3 (chromodomain helicase DNA binding protein 3): involved in, IDA PMID:17626165
- CKAP5 (cytoskeleton associated protein 5): acts upstream of or within, IMP PMID:14718566 | involved in, IMP PMID:14718566
- CROCC (ciliary rootlet coiled-coil, rootletin): involved in, IDA PMID:16203858; IBA
- CSAG1 (chondrosarcoma associated gene 1): involved in, IMP PMID:32295846
- DNM2 (dynamin 2): involved in, ISS
- GOLGA2 (golgin A2): involved in, IMP PMID:18045989; IDA PMID:19109421
- HAUS1 (HAUS augmin like complex subunit 1): involved in, IMP PMID:19427217; NAS PMID:20360068; IBA
- HAUS2 (HAUS augmin like complex subunit 2): involved in, IMP PMID:19427217; NAS PMID:20360068; IEA; IBA
- HAUS3 (HAUS augmin like complex subunit 3): involved in, IMP PMID:19427217; NAS PMID:20360068
- HAUS4 (HAUS augmin like complex subunit 4): involved in, IMP PMID:19427217; NAS PMID:20360068; IEA; IBA
- HAUS5 (HAUS augmin like complex subunit 5): involved in, IMP PMID:19427217; NAS PMID:20360068; IEA; IBA
- HAUS6 (HAUS augmin like complex subunit 6): involved in, IMP PMID:19427217; NAS PMID:20360068
- HAUS7 (HAUS augmin like complex subunit 7): involved in, IMP PMID:19427217; NAS PMID:20360068
- HAUS8 (HAUS augmin like complex subunit 8): involved in, IMP PMID:19427217; NAS PMID:20360068; IBA
- HEPACAM2 (HEPACAM family member 2): involved in, IMP PMID:22864114; IBA
- NPM1 (nucleophosmin 1): involved in, IMP PMID:11051553
- NUP62 (nucleoporin 62): involved in, IMP PMID:24107630
- PARD6A (par-6 family cell polarity regulator alpha): involved in, IMP PMID:20719959; IBA
- PCLAF (PCNA clamp associated factor): involved in, IMP PMID:21673012
- PCM1 (pericentriolar material 1): involved in, IMP PMID:17574030
- PLK1 (polo like kinase 1): involved in, IMP PMID:18477460; IMP PMID:8991084
- PPP1R12A (protein phosphatase 1 regulatory subunit 12A): involved in, IMP PMID:18477460
- SDCCAG8 (SHH signaling and ciliogenesis regulator SDCCAG8): involved in, IEA
- SLC16A1 (solute carrier family 16 member 1): involved in, IMP PMID:23816619
- SSX2IP (SSX family member 2 interacting protein): involved in, IMP PMID:23816619
- TUBA1A (tubulin alpha 1a): involved in, IEA
- TUBE1 (tubulin epsilon 1): involved in, TAS PMID:10620804
- UVRAG (UV radiation resistance associated): involved in, IMP PMID:22542840; IEA
- UXT (ubiquitously expressed prefoldin like chaperone): involved in, IMP PMID:16221885
- XRCC2 (X-ray repair cross complementing 2): involved in, IMP PMID:21276791

Genes annotated directly: involved in, IBA (6):
CEP192 KIAA1614 NEK2 PARD6B PARD6G PDE4DIP

Complexes and other annotated entities (1):
- HAUS complex: involved in, NAS PMID:20360068

Further genes annotated to more specific terms (51):
DEUP1, CEP85, CNTROB, WDR62, BRSK1, CEP152, CUL1, CPAP, CCP110, CEP135, SAC3D1, CCDC57, CDK2, C2CD3, NDEL1, ROCK2, SASS6, PLK4, CEP295, KIF3A, CETN2, CTNNB1, RBX1, ITGB1BP2, POC1B,
NIN, CEP250, FBXW5, CETN1, KIF15, WDR90, DCTN1, ODF2, BRCA2, ARHGEF10, KIAA0753, STIL, NDE1, KIF3B, CEP63, CEP72, POC5, SGO1, CHORDC1, USP33, SKP1, CNTLN, NDC80, CCDC102B, PKD2,
RTTN
